GO term: guanine salvage
Species: Mus musculus
Database: Gene Ontology annotations
Description: Any process that generates guanine, 2-amino-6-hydroxypurine, from derivatives of it without de novo synthesis.
Identifier: GO:0006178
Parent terms: is a purine nucleobase salvage; is a guanine biosynthetic process
Aspect: biological process
Evidence codes: IBA biological aspect of ancestor; IEA electronic annotation; ISO sequence orthology

Genes annotated directly (1):
- Hprt1 (hypoxanthine phosphoribosyltransferase 1): involved in, IBA; IEA; ISO
